# monocyte activation

Organism: Homo sapiens
Source: Harmonizome dataset GO Biological Process Annotations 2023
Set type: biological process
Association: gene-biological process associations from curated gene annotations
Measurement: association by literature curation

The change in morphology and behavior of a monocyte resulting from exposure to a cytokine, chemokine, cellular ligand, or soluble factor. (Gene Ontology, GO_0042117)

Genes (9):
- DYSF (dysferlin)
- SPACA3 (sperm acrosome associated 3)
- FOXP1 (forkhead box P1)
- HYAL2 (hyaluronidase 2)
- ADAM10 (ADAM metallopeptidase domain 10)
- AZU1 (azurocidin 1)
- MT1G (metallothionein 1G)
- ADAM9 (ADAM metallopeptidase domain 9)
- CSF1 (colony stimulating factor 1)

Link: http://amigo.geneontology.org/amigo/term/GO_0042117
